regulation of myeloid cell apoptotic process (GO:0033032)
Rattus norvegicus, miEAA, GO Annotations indirect mature

microRNAs (9):
rno-miR-26a-5p rno-miR-21-5p rno-miR-144-3p rno-miR-351-5p rno-miR-26b-5p rno-miR-212-3p rno-miR-21-3p rno-miR-132-3p rno-miR-216a-5p
